# X-linked chondrodysplasia punctata 1

Organism: Rattus norvegicus
Source: Rat Genome Database disease ontology annotations
Evidence codes: ISO sequence orthology; ISS sequence or structural similarity

A chondrodysplasia punctata that is characterized by maxillary hypoplasia, stippled chondrodystrophy, flat nasal tip and short columella, and that has material basis in a mutation in the ARSE gene on chromosome Xp22.

Genes annotated directly (3):
- Arsl (arylsulfatase L): ISO from OMIM; ISO from ClinVar PMID:12567415; ISO from CTD PMID:18348268
- Ebp (EBP, cholestenol delta-isomerase): ISS from MouseDO
- Nsdhl (NAD(P) dependent 3-beta-hydroxysteroid dehydrogenase NSDHL): ISS from MouseDO

Identifier: DOID:0060292
Synonyms: ARSE-RELATED DISORDERS; ARSL-RELATED DISORDER; arylsulfatase E deficiency; Brachytelephalangic Chondrodysplasia Punctata; CDPX1; chondrodystrophia calcificans congenita
Parent terms: is a X-linked recessive disease; is a chondrodysplasia punctata
